Organism: Homo sapiens
Source: GenCC gene-disease validity submissions

Genes (3):
- MYH3 (myosin heavy chain 3): strong (autosomal dominant, Labcorp Genetics (formerly Invitae)) PMID:16642020 PMID:20924721
- TNNT3 (troponin T3, fast skeletal type): strong (autosomal dominant, Labcorp Genetics (formerly Invitae)) PMID:12865991 PMID:17194691
- TNNI2 (troponin I2, fast skeletal type): moderate (autosomal recessive, Ambry Genetics); strong (autosomal dominant, Labcorp Genetics (formerly Invitae)) PMID:12592607 PMID:16497570; strong (autosomal dominant, PanelApp Australia) PMID:17194691 PMID:25340332

Disease: distal arthrogryposis type 2B1
Identifier: MONDO:0020820
